SETD2 (Homo sapiens): relations recorded in MSigDB transcription factor motif sets

SETD2 has its expression controlled by GATA1; GATA6; HNF1A; HNF4A; HSF1; HSF2; LEF1; LMO2; MYOG; POU2F1; SREBF1; SRF; STAT4; STAT5A; STAT5B; TCF4; TLX2; YY1.